microRNA: hsa-miR-19a-3p (part 1 of 3)
Species: Homo sapiens
Database: DIANA-TarBase v9

Targets supported by 2D-DIGE, HITS-CLIP, Luciferase Reporter Assay, PAR-CLIP (1):
ARHGAP1

Targets supported by 2D-DIGE, HITS-CLIP, Luciferase Reporter Assay, PAR-CLIP, Western Blot, qPCR (1):
IMPDH1

Targets supported by 2D-DIGE, HITS-CLIP, PAR-CLIP (1):
PPP2R2A

Targets supported by 2D-DIGE, Luciferase Reporter Assay, Western Blot, qPCR (1):
NPEPL1

Targets supported by CLASH, HITS-CLIP, PAR-CLIP (1):
RNF4

Targets supported by Chimeric fragments (16):
CIAO1 EXOSC8 H2BC11 HDAC1 MANF MARCHF9 MRPS2 OLIG2 PEDS1 RPP30 SLC25A19 TIPIN WDR54 YARS2 ZBED5 ZFP62

Targets supported by Chimeric fragments, HITS-CLIP (20):
TIMM21, AP2B1, MYH10, TMTC3, BTG3, SUPT7L, E2F7, ZNF23, GSKIP, C5orf22, TOR1AIP1, UBAC2, F2R, RAP2B, B2M, ZNF181, MED28, ZNF24, FAM171B, DDIT4

Targets supported by Chimeric fragments, HITS-CLIP, Luciferase Reporter Assay, PAR-CLIP (1):
- SMAD4 (SMAD family member 4)

Targets supported by Chimeric fragments, HITS-CLIP, Luciferase Reporter Assay, PAR-CLIP, qCLASH, qPCR (1):
SUZ12

Targets supported by Chimeric fragments, HITS-CLIP, PAR-CLIP (145):
- GATAD1 (GATA zinc finger domain containing 1)
- ZNRF3 (zinc and ring finger 3)
- ABHD5 (abhydrolase domain containing 5, lysophosphatidic acid acyltransferase)
- SRSF11 (serine and arginine rich splicing factor 11)
- ERCC4 (ERCC excision repair 4, endonuclease catalytic subunit)
- MORC3 (MORC family CW-type zinc finger 3)
- PLEKHA1 (pleckstrin homology domain containing A1)
- PIGW (phosphatidylinositol glycan anchor biosynthesis class W)
- MDM2 (MDM2 proto-oncogene)
- ZNF567 (zinc finger protein 567)
- PYGO2 (pygopus family PHD finger 2)
- MRPL17 (mitochondrial ribosomal protein L17)
- TPRG1L (tumor protein p63 regulated 1 like)
- ZMYND11 (zinc finger MYND-type containing 11)
- NR3C2 (nuclear receptor subfamily 3 group C member 2)
- BCL7B (BAF chromatin remodeling complex subunit BCL7B)
- FEM1C (fem-1 homolog C)
- ARMC8 (armadillo repeat containing 8)
- GATA6 (GATA binding protein 6)
- OGA (O-GlcNAcase)
- CDC50A (cell division cycle 50 P4-ATPase accessory subunit A)
- FEM1B (fem-1 homolog B)
- SEL1L (SEL1L adaptor subunit of SYVN1 ubiquitin ligase)
- MAP3K21 (mitogen-activated protein kinase kinase kinase 21)
- PTP4A2 (protein tyrosine phosphatase 4A2)
- ZFAND5 (zinc finger AN1-type containing 5)
- PTGS2 (prostaglandin-endoperoxide synthase 2)
- TSC22D2 (TSC22 domain family member 2)
- NAA25 (N-alpha-acetyltransferase 25, NatB auxiliary subunit)
- RHOB (ras homolog family member B)
- SKIDA1 (SKI/DACH domain containing 1)
- KMT2A (lysine methyltransferase 2A)
- UBQLN2 (ubiquilin 2)
- YIPF6 (Yip1 domain family member 6)
- DNAJC8 (DnaJ heat shock protein family (Hsp40) member C8)
- RNF11 (ring finger protein 11)
- DDX6 (DEAD-box helicase 6)
- TNRC6B (trinucleotide repeat containing adaptor 6B)
- PAFAH1B1 (platelet activating factor acetylhydrolase 1b regulatory subunit 1)
- CCNA2 (cyclin A2)
- MTF2 (metal response element binding transcription factor 2)
- EDEM1 (ER degradation enhancing alpha-mannosidase like protein 1)
- CSRNP3 (cysteine and serine rich nuclear protein 3)
- RECK (reversion inducing cysteine rich protein with kazal motifs)
- RBBP9 (RB binding protein 9, serine hydrolase)
- EED (embryonic ectoderm development)
- MBNL1 (muscleblind like splicing regulator 1)
- SIN3B (SIN3 transcription regulator family member B)
- ZBTB21 (zinc finger and BTB domain containing 21)
- VAMP3 (vesicle associated membrane protein 3)
- ARHGAP11A (Rho GTPase activating protein 11A)
- MSI2 (musashi RNA binding protein 2)
- HNRNPA1 (heterogeneous nuclear ribonucleoprotein A1)
- RAN (RAN, member RAS oncogene family)
- CTCF (CCCTC-binding factor)
- MED12L (mediator complex subunit 12L)
- NFIB (nuclear factor I B)
- MTRR (5-methyltetrahydrofolate-homocysteine methyltransferase reductase)
- SKA2 (spindle and kinetochore associated complex subunit 2)
- IRF2BP2 (interferon regulatory factor 2 binding protein 2)
- KIF18B (kinesin family member 18B)
- LBR (lamin B receptor)
- TCF7L2 (transcription factor 7 like 2)
- CNOT6 (CCR4-NOT transcription complex subunit 6)
- CCNT2 (cyclin T2)
- ZNF503 (zinc finger protein 503)
- NFE2L2 (NFE2 like bZIP transcription factor 2)
- CGN (cingulin)
- SLC35E1 (solute carrier family 35 member E1)
- ERBIN (erbb2 interacting protein)
- DLG1 (discs large MAGUK scaffold protein 1)
- BEND4 (BEN domain containing 4)
- TIA1 (TIA1 cytotoxic granule associated RNA binding protein)
- ITM2B (integral membrane protein 2B)
- HNRNPUL1 (heterogeneous nuclear ribonucleoprotein U like 1)
- RCOR1 (REST corepressor 1)
- YAP1 (Yes1 associated transcriptional regulator)
- CALM2 (calmodulin 2)
- SETD5 (SET domain containing 5)
- PHIP (PHIP subunit of CUL4-Ring ligase complex)
- SRCAP (Snf2 related CREBBP activator protein)
- ZNF367 (zinc finger protein 367)
- ZNF267 (zinc finger protein 267)
- SACK1G (scaffolding CK1 anchoring protein G)
- SEC13 (SEC13 homolog, nuclear pore and COPII component)
- E2F8 (E2F transcription factor 8)
- AGPAT3 (1-acylglycerol-3-phosphate O-acyltransferase 3)
- CCNE2 (cyclin E2)
- CLIP1 (CAP-Gly domain containing linker protein 1)
- SMAD5 (SMAD family member 5)
- ELOVL5 (ELOVL fatty acid elongase 5)
- WBP1L (WW domain binding protein 1 like)
- OTUD1 (OTU deubiquitinase 1)
- IER3IP1 (immediate early response 3 interacting protein 1)
- AFF4 (ALF transcription elongation factor 4)
- ARID2 (AT-rich interaction domain 2)
- RASSF3 (Ras association domain family member 3)
- PPM1A (protein phosphatase, Mg2+/Mn2+ dependent 1A)
- ZNF317 (zinc finger protein 317)
- IRF4 (interferon regulatory factor 4)
- TBC1D10B (TBC1 domain family member 10B)
- DEK (DEK proto-oncogene)
- ZNF711 (ZFX family zinc finger ZNF711)
- MRTFB (myocardin related transcription factor B)
- UCHL5 (ubiquitin C-terminal hydrolase L5)
- SOX4 (SRY-box transcription factor 4)
- CEMIP2 (cell migration inducing hyaluronidase 2)
- HOXA5 (homeobox A5)
- SPATA2 (spermatogenesis associated 2)
- NUDT21 (nudix hydrolase 21)
- ACBD5 (acyl-CoA binding domain containing 5)
- TAB2 (TGF-beta activated kinase 1 (MAP3K7) binding protein 2)
- BICD1 (BICD cargo adaptor 1)
- MTMR6 (myotubularin related protein 6)
- TNRC6C (trinucleotide repeat containing adaptor 6C)
- ABCG1 (ATP binding cassette subfamily G member 1)
- BEND3 (BEN domain containing 3)
- RACGAP1 (Rac GTPase activating protein 1)
- GTF2A1 (general transcription factor IIA subunit 1)
- GOLM2 (golgi membrane protein 2)
- NAA15 (N-alpha-acetyltransferase 15, NatA auxiliary subunit)
- GALNT18 (polypeptide N-acetylgalactosaminyltransferase 18)
- REEP3 (receptor accessory protein 3)
- AKAP11 (A-kinase anchoring protein 11)
- ATP6V1B2 (ATPase H+ transporting V1 subunit B2)
- AKT2 (AKT serine/threonine kinase 2)
- ZNF703 (zinc finger protein 703)
- S100PBP (S100P binding protein)
- NRARP (NOTCH regulated ankyrin repeat protein)
- MMS22L (MMS22 like, DNA repair protein)
- CAB39 (calcium binding protein 39)
- NPTN (neuroplastin)
- SOCS5 (suppressor of cytokine signaling 5)
- TMOD3 (tropomodulin 3)
- BTBD3 (BTB domain containing 3)
- ZNF557 (zinc finger protein 557)
- ENPP4 (ectonucleotide pyrophosphatase/phosphodiesterase 4)
- NSD3 (nuclear receptor binding SET domain protein 3)
- DERL1 (derlin 1)
- LPGAT1 (lysophosphatidylglycerol acyltransferase 1)
- KLHL15 (kelch like family member 15)
- AMMECR1L (AMMECR1 like)
- SOCS4 (suppressor of cytokine signaling 4)
- ZNF107 (zinc finger protein 107)
- ZIC5 (Zic family zinc finger 5)

Targets supported by Chimeric fragments, HITS-CLIP, PAR-CLIP, qCLASH (12):
ATP6V0E1, DST, KLF10, MLEC, MT-ND5, MYLIP, NSMAF, SLIRP, STT3B, TRAPPC10, ZFP91, ZNF354B

Targets supported by Chimeric fragments, PAR-CLIP (17):
- AHR (aryl hydrocarbon receptor)
- BLCAP (BLCAP apoptosis inducing factor)
- CD55 (CD55 molecule (Cromer blood group))
- COX16 (cytochrome c oxidase assembly factor COX16)
- HOXA9 (homeobox A9)
- HPRT1 (hypoxanthine phosphoribosyltransferase 1)
- IL10RB (interleukin 10 receptor subunit beta)
- KHDRBS1 (KH RNA binding domain containing, signal transduction associated 1)
- MLX (MAX dimerization protein MLX)
- MOB1B (MOB kinase activator 1B)
- SRSF6 (serine and arginine rich splicing factor 6)
- TECR (trans-2,3-enoyl-CoA reductase)
- TNRC6A (trinucleotide repeat containing adaptor 6A)
- TUBA1C (tubulin alpha 1c)
- ZMAT3 (zinc finger matrin-type 3)
- ZNF217 (zinc finger protein 217)
- ZNF45 (zinc finger protein 45)

Targets supported by HITS-CLIP (4836):
A2M AACS AADAT AAMP AARS1 AARS2 AARSD1 AASDHPPT AASS ABAT ABCA10 ABCA2 ABCA3 ABCA5 ABCA8 ABCA9 ABCB1 ABCB10 ABCB4 ABCB6 ABCB9 ABCC1 ABCC10 ABCC2 ABCC5
ABCC9 ABCD3 ABCD4 ABCF2 ABCF2-H2BK1 ABCG2 ABCG4 ABHD11 ABHD12 ABHD16A ABHD3 ABHD6 ABI1 ABI2 ABI3BP ABLIM2 ABT1 ABTB1 AC079447.1 AC132217.2 ACACB ACAD11 ACAD9 ACADVL ACAT1
ACAT2 ACBD6 ACBD7 ACER2 ACER3 ACKR1 ACO1 ACO2 ACOX1 ACSBG1 ACSL6 ACSS2 ACTC1 ACTN2 ACTR1A ACTR1B ACTR3B ACTR8 ACVRL1 ADA2 ADAM12 ADAM17 ADAM23 ADAM9 ADAMTS1
ADAMTS12 ADAMTS15 ADAMTS3 ADAMTS4 ADAMTS5 ADAMTS9 ADAMTSL2 ADAMTSL3 ADARB1 ADARB2 ADAT1 ADAT2 ADCY1 ADCY2 ADCY3 ADCY6 ADCY8 ADCYAP1 ADCYAP1R1 ADD1 ADGRD1 ADGRE1 ADGRE2 ADGRE3 ADGRF1
ADGRF5 ADGRG1 ADGRL3 ADGRL4 ADGRV1 ADM ADM2 ADPGK ADPRHL1 ADPRM ADRA2C AFDN AFF2 AFF3 AFG1L AFG2A AFG2B AFP AGAP1 AGBL2 AGBL4 AGO4 AGPAT4 AGPS AGT
AGTPBP1 AHCY AHCYL1 AHCYL2 AHNAK2 AHSA1 AIG1 AIP AK4 AK5 AK6 AK9 AKAIN1 AKAP6 AKAP7 AKAP9 AKIRIN2 AKR1A1 AKR1C2 AKT1 AKT1S1 AKTIP AL161785.2 ALB ALCAM
ALDH18A1 ALDH1L1 ALDH2 ALDH3A2 ALDH5A1 ALDH6A1 ALDH7A1 ALDH9A1 ALDOA ALDOC ALG1 ALG10B ALG5 ALG6 ALG9 ALKBH5 ALKBH8 ALS2 ALS2CL ALYREF AMBRA1 AMER1 AMER2 AMFR AMIGO1
AMIGO2 AMN1 AMOT AMOTL2 AMPD2 AMPH AMY2B AMZ2 ANAPC11 ANAPC2 ANAPC4 ANAPC7 ANGPT2 ANGPTL1 ANGPTL2 ANK1 ANK2 ANK3 ANKDD1A ANKHD1 ANKHD1-EIF4EBP3 ANKMY2 ANKRA2 ANKRD13D ANKRD22
ANKRD26 ANKRD27 ANKRD29 ANKRD34A ANKRD34B ANKRD36 ANKRD36C ANKRD39 ANKRD40 ANKS1B ANKZF1 ANO3 ANOS1 ANP32A ANPEP ANXA11 ANXA2 ANXA5 ANXA6 AOAH AOX1 AP1AR AP1B1 AP1M1 AP2A2
AP2S1 AP3D1 AP5M1 AP5Z1 APBA1 APBA2 APBB1 APC APEX2 APH1B APMAP APOB APOBEC3D APOC2 APOC4-APOC2 APOD APOH APOO APOOL APPBP2 APPL2 AQP4 AQP9 AR ARAP3
ARB2A ARF1 ARFGAP3 ARFIP2 ARHGAP10 ARHGAP11A-SCG5 ARHGAP11B ARHGAP18 ARHGAP19-SLIT1 ARHGAP20 ARHGAP23 ARHGAP26 ARHGAP27 ARHGAP28 ARHGAP32 ARHGAP33 ARHGAP42 ARHGDIB ARHGEF1 ARHGEF11 ARHGEF17 ARHGEF28 ARHGEF37 ARHGEF4 ARHGEF40
ARHGEF6 ARHGEF7 ARHGEF9 ARID1B ARID3A ARID4A ARIH1 ARK2C ARL13B ARL15 ARL2BP ARL3 ARL4D ARL6 ARL6IP6 ARMC5 ARMC6 ARMC9 ARMCX1 ARMCX2 ARMCX5 ARMCX5-GPRASP2 ARMH3 ARNT2 ARPC5L
ARPIN-AP3S2 ARPP21 ARRDC1 ARRDC4 ARSB ARSJ ASAH1 ASAP3 ASB1 ASB15 ASB18 ASB3 ASB8 ASCL1 ASCL2 ASDURF ASF1A ASH2L ASIC1 ASIC2 ASMTL ASPA ASPNAT ASPSCR1 ASRGL1
ASS1 ASTN1 ASXL1 ASXL3 ATAD1 ATAD3C ATAD5 ATCAY ATF7IP2 ATG10 ATG13 ATG4A ATG4C ATG7 ATOH8 ATP10A ATP10D ATP12A ATP13A2 ATP1A2 ATP1A3 ATP1B3 ATP2A3 ATP2B2 ATP2B3
ATP2B4 ATP2C1 ATP4A ATP5F1A ATP5F1B ATP5MJ ATP5MK ATP5PB ATP5PD ATP5PF ATP5PO ATP6AP1 ATP6AP2 ATP6V0A2 ATP6V0C ATP6V1D ATP6V1G1 ATP6V1G2-DDX39B ATP8A1 ATP8A2 ATP9A ATP9B ATPSCKMT ATRAID ATRIP
ATRNL1 ATRX ATXN2 ATXN7 AURKA AXIN1 AXIN2 AXL AZI2 AZIN2 B3GALNT1 B3GALT1 B3GALT2 B3GAT2 B3GLCT B4GALNT3 B4GALNT4 B4GALT4 B4GAT1 BAALC BACE1 BACE2 BAG2 BAG3 BAG4
BAIAP2 BAIAP3 BAP1 BARD1 BARX2 BATF2 BAZ1A BAZ2B BBIP1 BBS1 BBS5 BBS7 BCAM BCAN BCAR1 BCAR3 BCAS1 BCAS3 BCAS4 BCDIN3D BCKDHB BCL11B BCL2 BCL2L1 BCL2L13
BCL2L2-PABPN1 BCL6 BCLAF3 BCS1L BDH1 BDH2 BDNF BECN1 BEND6 BEX3 BEX5 BHLHE22 BICC1 BICD2 BICRA BIRC3 BIVM-ERCC5 BKGD BLMH BLNK BLOC1S1 BLOC1S4 BLOC1S5-TXNDC5 BLOC1S6 BLTP3B
BMAL1 BMERB1 BMP4 BMP6 BMP7 BMPER BMPR1B BNC1 BNIP2 BNIP5 BOD1 BOD1L1 BOLA2B BORA BPGM BPHL BPNT1 BRCC3 BRD3OS BRD7 BRINP3 BRIX1 BRPF3 BSDC1 BSN
BTBD1 BTBD6 BTBD8 BTBD9 BTC BTN2A1 BTRC BUB1 BUB1B BYSL BZW2 C11orf68 C11orf87 C12orf56 C14orf119 C14orf132 C15orf61 C16orf46 C17orf58 C17orf75 C1GALT1C1 C1orf21 C1S C2CD3 C2CD4A
C2orf15 C2orf76 C2orf80 C3 C3AR1 C3orf80 C4BPA C4orf54 C5 C6orf120 C9orf40 C9orf72 C9orf85 CA10 CA11 CA8 CAAP1 CAB39L CABIN1 CABLES1 CABLES2 CACNA1A CACNA1C CACNA1D CACNA1E
CACNA1F CACNA1G CACNA1I CACNA2D1 CACNA2D3 CACNB1 CACNB2 CACNB4 CACNG2 CACNG3 CACNG4 CACNG8 CADM3 CADM4 CADPS2 CALCOCO1 CALCOCO2 CALCR CALCRL CALN1 CALR CALY CAMK1 CAMK1D CAMK1G
CAMK2A CAMK2G CAMK2N2 CAMK4 CAMKV CAP2 CAPN1 CAPN13 CAPN3 CAPN5 CAPS2 CAPZA2 CAPZB CARD19 CARF CARNS1 CARS1 CASD1 CASK CASKIN2 CASP1 CASP3 CASP4 CASP7 CASP9
CASQ2 CASTOR1 CAT CATSPERT CAVIN1 CAVIN2 CBLB CBLN4 CBR1 CBR3 CBX1 CBX2 CBX4 CC2D1A CC2D1B CC2D2A CCDC112 CCDC134 CCDC144A CCDC146 CCDC148 CCDC152 CCDC171 CCDC18 CCDC186
CCDC24 CCDC30 CCDC34 CCDC47 CCDC61 CCDC66 CCDC80 CCDC82 CCDC85A CCDC88C CCL7 CCNB1IP1 CCNB2 CCNC CCNG1 CCNH CCNJ CCNK CCNL2 CCNYL1 CCPG1 CCS CCSER1 CCSER2 CCT2
CCT7 CCT8 CCZ1B CD163 CD200 CD274 CD2AP CD302 CD320 CD34 CD53 CD59 CD63 CD83 CD9 CDC14B CDC25A CDC25B CDC37L1 CDC40 CDC42BPA CDC42BPG CDC42SE2 CDC45 CDC50B
CDC6 CDC7 CDCA7L CDCP1 CDH11 CDH12 CDH13 CDH18 CDH19 CDH2 CDH20 CDH4 CDH5 CDH7 CDH8 CDK2 CDK20 CDK7 CDK8 CDKL2 CDKN1C CDKN2D CDKN3 CDO1 CDON
CDR2L CDS2 CDT1 CDYL2 CEBPA CEBPB CEBPD CEBPZ CECR2 CELA3A CELF3 CELF4 CELF5 CELF6 CELSR1 CEMIP CEND1 CENPB CENPC CENPE CENPK CENPS CENPS-CORT CENPX CEP112
CEP126 CEP128 CEP135 CEP152 CEP162 CEP170 CEP170B CEP250 CEP290 CEP44 CEP68 CEP70 CEP72 CEP76 CEP78 CEP83 CEP85 CEP85L CEP89 CEP95 CERS5 CES1 CES2 CES4A CETN2
CFAP206 CFAP263 CFAP36 CFAP418 CFAP69 CFB CGNL1 CGREF1 CGRRF1 CHCHD7 CHD3 CHD6 CHD7 CHD9 CHDH CHGB CHIC2 CHKA CHL1 CHMP1A CHMP2A CHMP2B CHMP4B CHMP5 CHN1
CHPF CHPT1 CHRDL1 CHRDL2 CHRM1 CHRM2 CHRM3 CHST1 CHST10 CHST11 CHST12 CHST14 CHST15 CHUK CHURC1-FNTB CIART CIDEA CILK1 CIPC CIRBP CIRSR CISH CITED4 CIZ1 CKAP2L
CKMT1A CKMT1B CKMT2 CLCC1 CLCN2 CLCN4 CLCN5 CLCN6 CLDN1 CLEC14A CLEC16A CLGN CLHC1 CLIC1 CLINT1 CLIP2 CLIP3 CLIP4 CLK1 CLK3 CLMN CLMP CLN8 CLPB CLPTM1L
CLSTN2 CLTCL1 CLVS2 CLYBL CMAS CMTM3 CMTM4 CMTM6 CMTR1 CNDP1 CNEP1R1 CNGA3 CNN2 CNN3 CNNM1 CNNM3 CNNM4 CNOT10 CNOT11 CNOT2 CNP CNPPD1 CNR1 CNTF CNTN1
CNTN3 CNTN4 CNTN5 CNTNAP2 CNTNAP4 CNTNAP5 COG3 COG4 COG5 COG6 COG7 COIL COL11A1 COL12A1 COL13A1 COL14A1 COL1A1 COL1A2 COL21A1 COL24A1 COL25A1 COL27A1 COL4A2 COL4A4 COL4A5
COL5A3 COL6A1 COL6A3 COL7A1 COL8A1 COLGALT2 COMMD2 COMMD3-BMI1 COMMD7 COMMD8 COPB2 COPG1 COPG2 COPRS COPS2 COPS3 COPS6 COPS8 COQ10A COQ7 CORO1A CORO2A CORO2B CORO7-PAM16 COX15
COX18 COX19 COX7B COX7C CP CPA1 CPEB1 CPLANE1 CPLX1 CPM CPNE8 CPS1 CPSF1 CPT1C CPVL CRACD CRACDL CRB2 CREB3L4 CREG2 CRELD2 CREM CRIM1 CRIPT CRISPLD1
CRKL CRLF3 CRLS1 CRNKL1 CROT CRTAC1 CRTC1 CRTC2 CRYL1 CSE1L CSF1R CSF2RA CSGALNACT1 CSGALNACT2 CSMD2 CSMD3 CSNK2A1 CSNK2A3 CSPG5 CSPP1 CSRP1 CSRP2 CST2 CSTF2 CSTF3
CTBS CTC1 CTDNEP1 CTDP1 CTDSP1 CTHRC1 CTIF CTNNA2 CTNNA3 CTNNAL1 CTNNBIP1 CTNND1 CTNND2 CTNS CTPS1 CTPS2 CTSB CTSD CTSF CTSO CTSS CTSZ CTTNBP2 CTTNBP2NL CTU1
CUEDC2 CUL1 CUL2 CUL4A CUL4B CUL7 CUTA CUX2 CUZD1 CWF19L1 CX3CL1 CXCL11 CXCL12 CXCL16 CXCL3 CXCL5 CYB5D1 CYB5R1 CYB5R5 CYBB CYFIP1 CYFIP2 CYGB CYP20A1 CYP26B1
CYP2C8 CYP2R1 CYP4F22 CYP51A1 CYP8B1 CYRIA CYRIB CYYR1 CZIB DAB2IP DACH1 DACT1 DAGLA DAPK1 DBT DCAF10 DCAF12 DCAF16 DCAF4L1 DCBLD1 DCHS1 DCHS2 DCLK1 DCLK2 DCLRE1B
DCN DCP1A DCP1B DCPH1 DCTN2 DCTN3 DCUN1D2 DCX DDAH1 DDB2 DDN DDR2 DDX18 DDX19A DDX20 DDX24 DDX31 DDX41 DDX49 DDX52 DDX55 DEAF1 DEDD DEGS2 DELE1
DENND10 DENND11 DENND1A DENND1B DENND2A DENND2B DENND2C DENND4A DENND4B DENND5A DENND5B DEPDC1B DERL2 DERPC DES DESI1 DET1 DGAT2 DGKA DGKD DGKG DGKI DGKK DGKZ DGLUCY
DHCR24 DHDDS DHRS11 DHRS13 DHRS3 DHRS4 DHRSX DHX16 DHX30 DHX32 DHX35 DHX57 DIABLO DIP2A DIP2C DIRAS2 DISC1 DISP2 DLAT DLC1 DLG2 DLG3 DLGAP1 DLGAP2 DLGAP4
DLGAP5 DLK2 DLST DLX1 DLX2 DLX3 DLX5 DLX6 DMD DMKN DMRT2 DMTF1 DMTN DMWD DNAAF11 DNAAF5 DNAAF9 DNAH1 DNAH11 DNAH14 DNAI3 DNAJA1 DNAJB12 DNAJB2 DNAJB5
DNAJC10 DNAJC15 DNAJC2 DNAJC30 DNAL1 DNAL4 DNER DNM1 DNM3 DNMBP DNMT1 DNMT3B DNTTIP2 DOCK1 DOCK3 DOCK6 DOCK7 DOK5 DOK6 DOLK DOP1B DPAGT1 DPF2 DPH1 DPH5
DPM1 DPP10 DPP6 DPT DPY19L4 DPYD DPYSL4 DPYSL5 DRC11 DRD1 DRG1 DROSHA DSCAM DSCAML1 DSCC1 DSTYK DTD1 DTD2 DTNB DTWD2 DTX4 DUS4L DUS4L-BCAP29 DUSP1 DUSP10
DUSP12 DUSP14 DUSP16 DUSP2 DUSP26 DUSP28 DUSP3 DVL3 DYM DYNC1I1 DYNC1I2 DYNC1LI2 DYNC2H1 DYNC2LI1 DYNLL1 DYNLRB1 DYNLT1 DYRK4 DZIP1 DZIP3 E2F5 EAF1 EBAG9 ECE1 ECHDC2
ECI2 ECM1 ECPAS ECRG4 ECSIT ECT2 EDA EDEM2 EDEM3 EEF1A1 EEF1A2 EEF1AKMT2 EEF1G EEFSEC EEIG2 EEPD1 EFCAB11 EFCAB13 EFEMP1 EFEMP2 EFHD1 EFNA5 EFNB2 EFNB3 EFR3B
EFS EFTUD2 EGLN1 EGR3 EGR4 EHBP1 EHD1 EHD2 EHD3 EHHADH EI24 EID1 EIF1AY EIF2AK4 EIF2B2 EIF2S1 EIF2S2 EIF2S3 EIF2S3B EIF3A EIF3B EIF3D EIF3H EIF3J EIF4A3
EIF4E EIF4ENIF1 EIF4G3 EIF5 EIF5A EIF6 ELAC2 ELAPOR2 ELAVL2 ELAVL3 ELF5 ELFN1 ELFN2 ELOVL6 ELP1 ELP2 ELP3 ELP6 EMB EMC10 EMD EMILIN3 EML4 EML5 EMP1
ENDOD1 ENDOG ENG ENOPH1 ENOX1 ENPP1 ENPP2 ENSG00000100101 ENSG00000111780 ENSG00000124593 ENSG00000141979 ENSG00000167774 ENSG00000173867 ENSG00000197991 ENSG00000198211 ENSG00000203546 ENSG00000213204 ENSG00000228144 ENSG00000241489 ENSG00000244255 ENSG00000248751 ENSG00000249141 ENSG00000249209 ENSG00000249967 ENSG00000250264
ENSG00000250349 ENSG00000250644 ENSG00000255330 ENSG00000255439 ENSG00000255508 ENSG00000255639 ENSG00000255835 ENSG00000256206 ENSG00000256349 ENSG00000256500 ENSG00000256646 ENSG00000256861 ENSG00000257065 ENSG00000257390 ENSG00000257767 ENSG00000257921 ENSG00000258064 ENSG00000258311 ENSG00000258461 ENSG00000258465 ENSG00000258466 ENSG00000258529 ENSG00000258653 ENSG00000258790 ENSG00000258830
ENSG00000258864 ENSG00000258881 ENSG00000259522 ENSG00000259529 ENSG00000259753 ENSG00000260170 ENSG00000260272 ENSG00000260371 ENSG00000260729 ENSG00000260914 ENSG00000261147 ENSG00000261611 ENSG00000262302 ENSG00000262526 ENSG00000263020 ENSG00000263620 ENSG00000263809 ENSG00000264058 ENSG00000264187 ENSG00000264324 ENSG00000266076 ENSG00000266086 ENSG00000266302 ENSG00000266728 ENSG00000267261
ENSG00000267303 ENSG00000267561 ENSG00000267618 ENSG00000267699 ENSG00000268107 ENSG00000268163 ENSG00000268173 ENSG00000269179 ENSG00000269237 ENSG00000269693 ENSG00000271698 ENSG00000271741 ENSG00000271949 ENSG00000272162 ENSG00000272410 ENSG00000272617 ENSG00000272647 ENSG00000272772 ENSG00000272897 ENSG00000272916 ENSG00000272921 ENSG00000273088 ENSG00000273155 ENSG00000273167 ENSG00000273217
ENSG00000273259 ENSG00000273269 ENSG00000273398 ENSG00000274944 ENSG00000275163 ENSG00000281039 ENSG00000281938 ENSG00000282034 ENSG00000282218 ENSG00000282278 ENSG00000283149 ENSG00000283189 ENSG00000283228 ENSG00000283321 ENSG00000283515 ENSG00000283761 ENSG00000283765 ENSG00000283782 ENSG00000283952 ENSG00000284057 ENSG00000284431 ENSG00000284461 ENSG00000284554 ENSG00000284773 ENSG00000284820
ENSG00000284946 ENSG00000284989 ENSG00000285000 ENSG00000285130 ENSG00000285238 ENSG00000285245 ENSG00000285253 ENSG00000285283 ENSG00000285330 ENSG00000285404 ENSG00000285446 ENSG00000285505 ENSG00000285542 ENSG00000285589 ENSG00000285625 ENSG00000285635 ENSG00000285641 ENSG00000285708 ENSG00000285779 ENSG00000285791 ENSG00000285816 ENSG00000285827 ENSG00000285837 ENSG00000285839 ENSG00000285854
ENSG00000285897 ENSG00000285901 ENSG00000285932 ENSG00000285982 ENSG00000285991 ENSG00000286001 ENSG00000286022 ENSG00000286192 ENSG00000286239 ENSG00000287694 ENSG00000287856 ENSG00000288053 ENSG00000288564 ENSG00000288591 ENSG00000288637 ENSG00000288640 ENSG00000288674 ENSG00000288684 ENSG00000288698 ENSG00000288699 ENSG00000288710 ENSG00000288721 ENSG00000288725 ENSG00000289027 ENSG00000289517
ENSG00000289685 ENSG00000289694 ENSG00000289697 ENSG00000289720 ENSG00000289764 ENSG00000290180 ENSG00000290217 ENSG00000290315 ENSG00000291313 ENTPD3 ENTPD4 ENTPD7 ENY2 EOMES EP400 EPAS1 EPB41 EPB41L1 EPB41L2 EPB41L3 EPB41L4B EPHA3 EPHA4 EPHA5 EPHA6
EPHB1 EPHB2 EPHB3 EPHB4 EPHX2 EPHX4 EPM2A EPN1 EPN2 EPOP EPS15L1 ERBB4 ERC2 ERCC5 ERCC6L ERCC8 ERG ERI3 ERICH1 ERICH3 ERLEC1 ERMARD ERN1 ERO1B ESPL1
ESPN ESRP1 ESRRA ESRRG ESYT1 ETAA1 ETF1 ETFA ETFDH ETNK2 ETS1 ETS2 ETV6 EVA1C EVC2 EXOC1 EXOC3 EXOC4 EXOC6 EXOC6B EXOC8 EXOSC5 EXOSC9 EXT2 EXTL3
EYA1 EZH1 EZH2 EZR F13A1 F2RL1 F8A1 FA2H FABP7 FAF1 FAH FAM107A FAM111B FAM114A1 FAM114A2 FAM120C FAM131B FAM133B FAM135B FAM13C FAM149B1 FAM161A FAM161B FAM171A1 FAM193B
FAM199X FAM204A FAM20A FAM220A FAM24B-CUZD1 FAM3C FAM47E-STBD1 FAM53B FAM76B FAM8A1 FANCI FANCL FANCM FAP FAR2 FARS2 FASTKD2 FASTKD3 FAT4 FAXC FBLIM1 FBLN2 FBLN5 FBLN7 FBN2
FBP1 FBRS FBXL19 FBXL7 FBXO11 FBXO22 FBXO25 FBXO34 FBXO36 FBXO38 FBXO40 FBXO42 FBXO46 FBXO9 FBXW7 FBXW9 FCGBP FCGR1A FCHO2 FCHSD2 FCRLB FDX1 FER FERMT1 FERMT3
FERRY3 FES FEZ1 FEZ2 FGA FGD6 FGF13 FGF14 FGFR1OP2 FGFR2 FGG FH FHIP1B FHL1 FHL5 FHOD3 FIGNL2 FILIP1 FILIP1L FIP1L1 FITM2 FKBP10 FKBP14 FKBP3 FKBP5
FKBP7 FKTN FLAD1 FLNB FLNC FLRT3 FLT1 FLVCR1 FMN1 FMN2 FMNL3 FN3K FNBP1 FOCAD FOLH1 FOS FOXA1 FOXC1 FOXC2 FOXF1 FOXG1 FOXK2 FOXO3B FOXO4 FOXQ1
FOXRED1 FOXRED2 FPGT-TNNI3K FPR1 FRAS1 FREM2 FREM3 FRK FRMD5 FRMD8 FRRS1L FSCN1 FSD1 FSD1L FST FSTL1 FSTL3 FSTL4 FSTL5 FTO FTSJ1 FUBP1 FUT1 FUT4 FUT8
FUT9 FXN FYN FZD1 FZD7 FZD8 G6PC2 G6PC3 G6PD GABARAPL2 GABBR1 GABBR2 GABPA GABPB2 GABRA1 GABRA2 GABRA3 GABRA4 GABRA5 GABRB2 GABRB3 GABRD GABRE GABRG1 GABRG2
GABRG3 GAD1 GAD2 GALC GALK2 GALNT3 GALNT4 GALR1 GANAB GAP43 GAPDH GAPVD1 GARNL3 GARRE1 GAS1 GAS2L3 GAS7 GASK1B GATA3 GATA4 GATAD2A GATC GATD1 GBA1 GBE1
GBX2 GCHFR GDA GDF11 GDF7 GDNF GEMIN2 GEMIN5 GEMIN7 GEN1 GET1 GET1-SH3BGR GFAP GFM1 GFOD1 GFOD2 GFPT2 GFRA1 GGA2 GGCT GGCX GGNBP2 GGPS1 GGT5 GGT7
GHR GIMAP4 GIT1 GJA3 GJB1 GJB6 GJC1 GJD2 GK5 GLB1 GLCE GLI3 GLIPR1 GLIPR2 GLMN GLO1 GLOD4 GLRB GLRX2 GLRX3 GLT1D1 GLUD1 GLUD2 GLYR1 GMCL1
GMDS GMEB1 GMPR2 GNA11 GNA12 GNA13 GNAI1 GNAL GNAO1 GNAS GNAZ GNB1L GNB4 GNB5 GNE GNG11 GNG5 GNL1 GNPAT GOLGA7B GOLGA8A GOLIM4 GOLM1 GOLPH3L GOPC
GORASP2 GOSR1 GOT2 GPALPP1 GPAT3 GPATCH1 GPATCH11 GPBP1L1 GPC1 GPC4 GPC6 GPD1L GPI GPKOW GPM6B GPN1 GPN2 GPNMB GPR12 GPR137C GPR146 GPR155 GPR158 GPR161 GPR26
GPR37L1 GPR39 GPR65 GPR68 GPR83 GPR85 GPR87 GPRASP1 GPRASP2 GPRASP3 GPRC5C GPRIN1 GPRIN2 GPRIN3 GPSM2 GPX3 GPX7 GRB2 GREB1 GREB1L GREM1 GREM2 GRIA1 GRIA2 GRIA3
GRIA4 GRIN1 GRIN2A GRIN2B GRIN3A GRK5 GRM1 GRM2 GRM3 GRM5 GRN GRPEL2 GSAP GSC GSDME GSPT1 GSPT2 GSR GSS GSTCD GSTM3 GTF2E1 GTF2E2 GTF2H2 GTF2H2C
GTF2H5 GTF3A GTF3C1 GTF3C3 GTF3C6 GUCY1A2 GUF1 GULP1 GXYLT2 GYG1 GZF1 H1-0 H1-3 H2BC26 H3C1 H3C2 H3C3 H3C6 H4C16 H4C8 HABP4 HACD3 HACL1 HACL2 HAGH
HAP1 HAPLN3 HARBI1 HARS1 HAS2 HASPIN HAUS6 HAUS8 HAX1 HBA2 HBE1 HCFC2 HCN1 HCN2 HCN3 HDAC11 HDAC6 HDGFL2 HDGFL3 HEATR5B HEBP2 HECTD1 HECTD2 HECTD3 HECW1
HEMK2 HENMT1 HEPACAM HERC1 HERC3 HERC6 HEXA HEXD HEY1 HGF HGSNAT HHATL HHIP HID1 HIGD1A HIGD2A HIKESHI HIP1R HIVEP3 HLA-DPA1 HLF HMBS HMCES HMCN1 HMGA1
HMGB2 HMGB3 HMGCLL1 HMGN3 HMGN4 HMGXB3 HMMR HMOX2 HNF1B HNRNPA1L3 HNRNPAB HNRNPD HNRNPH3 HNRNPUL2 HNRNPUL2-BSCL2 HOOK1 HOOK3 HOXA13 HOXA7 HOXC10 HOXC11 HOXD1 HP1BP3 HPCAL4 HPGDS
HPS5 HPSE HRG HRH1 HRH2 HRK HS2ST1 HS3ST1 HS3ST4 HS6ST3 HSD17B7 HSDL2 HSF1 HSPA12A HSPA12B HSPA1L HSPA9 HSPB3 HSPB8 HSPE1-MOB4 HTATSF1 HTD2 HTR1A HTR1B HTR1D
HTR3B HTR4 HTRA1 HYAL1 HYAL3 HYCC2 HYLS1 IARS2 ICA1 ICA1L ICE2 ID1 IDH3B IDI1 IDS IFFO2 IFI30 IFIH1 IFIT2 IFNAR1 IFNAR2-IL10RB IFNE IFNGR2 IFRD1 IFRD2
IFT140 IFT172 IFT22 IFT38 IFT46 IFT52 IFT70A IFT80 IFT81 IFT88 IGBP1 IGF2 IGF2R IGFBP2 IGFBP4 IGFBP5 IGFBP7 IGHMBP2 IGSF1 IGSF10 IGSF11 IGSF9B IK IKBKB IKZF2
IKZF4 IKZF5 IL17RA IL18BP IL1R1 IL1RAPL1 IL33R IL4R ILDR2 ILF2 ILK ILKAP IMMP2L IMMT INA INAFM2 INCENP ING1 INIP INPP4A INPP4B INPP5A INPP5B INPP5F INPP5J
INSM1 INSM2 INSYN2A INTS1 INTS10 INTS13 INTS2 INTS3 INTS6L INTS7 INTS8 INVS IP6K3 IPO11 IPO13 IPO9 IQGAP2 IQGAP3 IQSEC3 IRAG1 IRAK3 IRAK4 IRF2 IRS1 IRX4
IRX5 ISCA1 ISCU ISL1 ISOC1 ISY1-RAB43 ISYNA1 ITCH ITGA1 ITGA11 ITGA8 ITGA9 ITGB6 ITIH5 ITPK1 ITPR2 ITPR3 ITPRIPL2 ITSN1 JADE2 JADE3 JAG1 JAG2 JAK1 JAKMIP2
JAM2 JAM3 JOSD1 JPH4 JUP KALRN KANSL3 KAT6B KBTBD11 KBTBD11-OT1 KBTBD4 KCNA1 KCNA3 KCNA4 KCNB2 KCNC2 KCNC3 KCND2 KCND3 KCNH1 KCNH3 KCNH7 KCNH8 KCNIP1 KCNIP4
KCNJ3 KCNJ6 KCNJ8 KCNK1 KCNK10 KCNK3 KCNMA1 KCNMB4 KCNN2 KCNN3 KCNQ2 KCNQ3 KCNRG KCNT2 KCNV1 KCTD12 KCTD15 KCTD16 KCTD6 KCTD8 KCTD9 KDM1A KDM2B KDM3A KDM4A
KDM4C KDM5D KDR KDSR KEAP1 KIAA0040 KIAA0232 KIAA0319L KIAA0408 KIAA0513 KIAA0586 KIAA0753 KIAA1549 KIAA1549L KIF11 KIF14 KIF16B KIF17 KIF1A KIF1C KIF21A KIF21B KIF23 KIF24 KIF26A
KIF26B KIF27 KIF3B KIF3C KIF5A KIF5C KIF6 KIFAP3 KIFBP KIFC1 KITLG KLC2 KLHDC1 KLHDC2 KLHDC9 KLHL13 KLHL14 KLHL2 KLHL23 KLHL24 KLHL26 KLHL29 KLHL31 KLHL32 KLHL5
KLHL8 KNDC1 KNG1 KRT80 KRTCAP2 KSR1 KSR2 KXD1 KY KYAT1 KYAT3 L1CAM LAMA2 LAMA4 LAMC3 LAMTOR3 LANCL2 LANCL3 LAP3 LARGE1 LARP1B LARP6 LARS2 LASP1NB LCA5
LCMT1 LCMT2 LCP1 LCP2 LDB2 LDB3 LDLRAD4 LDLRAP1 LEPR LEPROT LETMD1 LGMN LHFPL3 LHX2 LHX4 LIG1 LIG3 LIG4 LIMCH1 LIMD2 LIMK1 LIN52 LINGO2 LIPG LIPH
LIPT1 LIX1 LLGL1 LLPH LMBRD2 LMF2 LMNA LMO1 LMO4 LMO7 LMOD2 LMX1B LNX1 LNX2 LOC112694756 LOC122455342 LOC128031833 LOC128125816 LOC128706666 LONP2 LONRF2 LOX LPCAT2 LPCAT3 LPCAT4
